Organism: Homo sapiens
Source: UniBind robust binding sites (part 6 of 7)
Method: ChIP-seq peaks with a well-placed motif match, within 1000 bases of a transcription start site; from most of the collection's experiments

Genes with a site, most supported first, continued:
ZNF254, AC092279.1, ERVE-5, ENSG00000283403, LOC100420587, VSTM2B, VSTM2B-DT, CEBPG, PEPD, AC016587.1, ENSG00000267767, ENSG00000271109, RBM42, TBCB, ENSG00000266973, AC092295.1, ZNF260, ZNF382, ZNF585A, ZNF781, C19orf33, AC005789.1, AC067969.2, CAPN12, FBXO27,
SYCN, CYP2B6, EXOSC5, B3GNT8, DMAC2, AC243960.3, ENSG00000289298, TMEM145, CEACAM1, PHLDB3, LYPD5, ZNF155, ZNF226, AC138470.2, ZNF227, MARK4, ERCC2, EML2, MIR330, ENSG00000269151, PNMA8B, CALM3, PPP5D1P, AC008622.2, AP2S1,
ENSG00000279861, ZNF541, AC011466.3, CARD8, ZNF114, ENSG00000268186, EMP3, AC022154.1, SEC1P, FUT1, PPP1R15A, AC011450.1, TEAD2, FLT3LG, ENSG00000273189, PRR12, ENSG00000269352, SPIB, AC008743.1, C19orf48P, AC008750.5, ZNF616, ZNF611, ZNF347, PRPF31,
TFPT, AC245052.1, PPP1R12C, AC010327.8, AC010327.5, AC010327.7, BRSK1, NAT14, ZNF579, ZNF582, ZNF582-DT, ZNF460, ZNF460-AS1, ZNF776, ZNF256, LOC124904784, ZSCAN22, LOC105372480, A1BG, RNF225, AC012313.9, ZBTB45, ENSG00000233684, ASAP2, CYS1,
SMC6, GEN1, KCNS3, LINC00954, TTC32, ENSG00000271991, RHOB, ENSG00000290108, AC010872.2, ENSG00000224361, FKBP1B, ENSG00000286707, DRC1, TMEM214, SLC30A3, IFT172, CCDC121, GPN1, AC074011.1, YPEL5, YIPF4, AC009229.2, MAP4K3, MAP4K3-DT, EML4,
EML4-AS1, DYNC2LI1, AC008280.3, TSPYL6, CFAP36, CCDC85A, LOC100129434, VRK2, AC068193.1, ENSG00000212978, DEMA1, AHSA2P, AC093159.1, AC012368.1, AC007880.1, VTRNA2-2P, LINC03050, LINC01829, LINC01812, PROKR1, ANTXR1, FIGLA, NAGK, AC007881.3, AC073263.2,
WBP1, PCGF1, M1AP, CTNNA2, TCF7L1, TGOLN2, ENSG00000290110, CAPG, IMMT, AC009309.1, PLGLB1, PLGLB2, ENSG00000288734, LOC107985911, LINC03052, ENSG00000291126, ADRA2B, AC021188.1, LOC105373496, ARID5A, ANKRD36, UNC50, COA5, MGAT4A, TXNDC9,
EIF5B, CHST10, PDCL3, TBC1D8, IL18RAP, SLC67A2, TMEM182, ENSG00000240935, ENSG00000291125, ENSG00000259863, MALL, CHCHD5, ENSG00000289035, ENSG00000225398, LINC01191, C1QL2, AC073257.2, AC023347.1, ENSG00000290113, GYPC, AC012508.1, AC012508.2, LOC105373604, LIMS2, SFT2D3,
POLR2D, NOC2LP1, SMIM39, MED15P3, LYPD1, QTMAN-AS1, MMADHC-DT, RPRM, AC096589.1, ACVR1C, LY75, LY75-CD302, RBMS1, MIR4785, PSMD14, PSMD14-DT, GCA, COBLL1, METTL5, ITGA6, AC078883.2, CIRSR, SCRN3, AC017048.2, NCKAP1,
GULP1, SLC40A1, INPP1, AC005540.1, AC096647.1, STK17B, HECW2, ANKRD44, ENSG00000225979, SF3B1, MOB4, TMEM237, AC007279.2, RNU6-651P, AC079354.3, NOP58, FAM117B, PARD3B, INO80D, ADAM23, KLF7, MIR7845, SPAG16, ENSG00000196096, ABCA12,
XRCC5, LINC01963, MARCHF4, SMARCAL1, ENSG00000235042, ENSG00000233143, DIRC3, FEV, TUBA4A, ASIC4, ENSG00000227432, IRS1, AC010735.2, SP140L, ENSG00000204121, NGEF, INPP5D, MLPH, ENSG00000289261, RAB17-DT, LRRFIP1, UBE2F, UBE2F-SCLY, ILKAP, MAB21L4,
D2HGDH, AC114730.1, CSNK2A1, TMEM74B, RAD21L1, DDRGK1, CENPB, MAVS, ENSG00000182621, PAK5, SNAP25, SNAP25-AS1, SLX4IP, JAG1, ISM1, SNRPB2, AL034428.1, PCSK2, AL359511.3, RPL12P12, ENSG00000258197, ENSG00000289590, NKX2-2, RNA5SP478, LINC03125,
ENSG00000234832, ENSG00000236168, SYNDIG1, ZNF337, ENSG00000282870, ENSG00000277112, ENSG00000290900, TTLL9, DUSP15, TM9SF4, KIF3B, ENSG00000287850, ENSG00000286311, ACSS2, TRPC4AP, PROCR, ROMO1, NFS1, RAB5IF, DSN1, SAMHD1, BPI, SNHG17, RNU2-52P, IFT52,
Z98752.4, SERINC3, KCNK15, LINC01260, AL118522.1, ENSG00000283142, LOC101929863, AL021578.1, PIGT, MMP9, AL137078.1, DDX27, DPM1, MOCS3, ATP9A, DOK5, BMP7, LOC112268270, SPO11, RAE1, ENSG00000276722, PPP1R3D, HRH3, RPS21-DT, RPS21,
GATA5, LOC105376995, MIR133A2, AL117379.1, BHLHE23, AL121829.2, ENSG00000273047, ENSG00000231208, MIR1914, MIR647, PRPF6, LOC102724594, LOC102724652, ENSG00000286146, ANKRD20A11P, BTG3, NCAM2, APP, APP-DT, HEMK2, CCT8, URB1, ENSG00000256073, ENSG00000223799, IL10RB,
AP000697.1, AP001432.1, GET1, MX2, UMODL1, WDR4, AP001053.1, DNMT3L, LINC00165, MIR6815, ENSG00000229492, BCL2L13, TMEM191B, SLC25A1, SEPT5-GP1BB, MIR4761, DGCR6L, AC007663.3, SDF2L1, TOP3B, IGLV1-47, IGLV1-44, PRAME, PRAME-AS, VPREB3,
UPB1, ADORA2A-AS1, ASPHD2, PITPNB, TTC28-AS1, ENSG00000277460, XBP1, Z93930.2, C22orf31, THOC5, RNF215, SEC14L4, SEC14L6, ENSG00000225774, LIMK2, TIMP3, TMPRSS6, RAC2, LGALS2, EIF3L, TOMM22, ENSG00000228274, APOBEC3C, ENSG00000284554, SYNGR1,
TAB1, ADSL, ENSG00000284431, SGSM3, SHISA8, LINC01315, RRP7BP, TTLL1, PHF21B, CDPF1, ENSG00000289858, GRAMD4, LINC00898, EPIC1, SELENOO, TRABD-AS1, MAPK12, CRBN, SRGAP3, SRGAP3-AS4, IL17RC, ENSG00000288550, VHL, IRAK2, ENSG00000272410,
ENSG00000289763, ATG7, RPL13AP27, RPL32, FGD5P1, SLC6A6, LINC02011, MRPS25, KCNH8, RAB5A, EFHB, RBMS3, ARPP21, DCLK3, MLH1, EPM2AIP1, ITGA9, XYLB, XIRP1, RPSA, ZNF621, CCDC13, HIGD1A, ENSG00000280571, GASK1A,
POMGNT2, ZKSCAN7, TMEM42, MIR564, EXOSC7, ZDHHC3, CDCP1, SACM1L, ENSG00000230530, AC099782.2, PRSS50, ENSG00000188086, ZNF589, UCN2, SLC25A20, MIR425, KLHDC8B, GPX1, INKA1, MIR6872, HYAL1, PARP3, RRP9, ENSG00000280003, ITIH3,
SPATA12, SLMAP, AC137936.1, PSMD6, FRMD4B, AC134508.2, GXYLT2, ZNF717, RNU6-488P, TBC1D23, RPL24, ENSG00000244119, ENSG00000241754, LINC01215, NECTIN3, ENSG00000242242, AC117509.1, GTPBP8, AC074044.1, GRAMD1C, AC092468.1, ENSG00000243276, UPK1B, GPR156, WDR5B,
ENSG00000242531, WDR5B-DT, SEC22A, CCDC14, ALG1L1P, ALDH1L1, ALDH1L1-AS2, CHCHD6, ENSG00000289641, ENSG00000290035, SEC61A1, CFAP92, H1-10, ENSG00000206417, MRPL3, LOC105374114, SLCO2A1, LOC102724019, DBR1, RBP1, RPL31P21, ZBTB38, ENSG00000288585, TPT1P3, RNU6-425P,
PLSCR2, HPS3, COMMD2, EIF2A, MBNL1, MBNL1-AS1, PLCH1, LOC100287290, IL12A, ENSG00000206120, MYNN, ENSG00000237978, SOX2-OT, DCUN1D1, B3GNT5, MAP6D1, HTR3C, DVL3, VPS8, HRG, BCL6, ENSG00000289331, ENSG00000290021, LPP, LPP-AS2,
P3H2, P3H2-AS1, FGF12-AS2, ENSG00000232873, ENSG00000231770, XXYLT1-AS1, SDHAP2, SDHAP1, DYNLT2B, TM4SF19-AS1, ENSG00000272741, TM4SF19, ENSG00000273331, PAK2, MELTF, SDHAP4, ENSG00000273179, TMEM129, RNU6-204P, WFS1, MAN2B2, ENSG00000284847, MIR4798, ENSG00000250613, ENSG00000250634,
QDPR, SLIT2, ADGRA3, LOC105374524, AC024132.1, LINC02261, TBC1D1, RHOH, NSUN7, ENSG00000287182, UCHL1, UCHL1-DT, LIMCH1, GUF1, COMMD8, LOC107986277, SLC10A4, FRYL, AC104066.4, FIP1L1, ENSG00000282278, PDGFRA, SRD5A3-AS1, TMEM165, NOA1,
IGFBP7-AS1, ENSG00000270257, YTHDC1, NPFFR2, CXCL2, ENSG00000289241, STBD1, ENSG00000289515, ENSG00000250546, ARHGAP24, HSD17B11, PPM1K, PPM1K-DT, TSPAN5, ENSG00000260641, ADH5, LOC100507053, MANBA, NPNT, PLA2G12A, PDE5A, BLTP1, AC093591.2, AC093916.1, PCDH18,
SLC7A11, FHIP1A, FHIP1A-DT, CTSO, ETFDH, C4orf46, KLHL2, TLL1, CBR4, ENSG00000251445, HPGD, ENSG00000251584, TRAPPC11, RWDD4, AC093824.2, CCDC110, ENSG00000249679, LTO1P1, RNU6-1055P, F11-AS1, MTNR1A, ENSG00000272297, PLEKHG4B, ENSG00000250385, AC122719.2,
ENSG00000287486, NDUFS6, IRX4, IRX4-DT, ENSG00000279450, OTULINL, BASP1, BASP1-AS1, PURPL, PDZD2, TARS1, ENSG00000249572, ENSG00000290548, SLC1A3-AS1, NUP155, ENSG00000270513, AC008875.3, HMGCS1, ENSG00000249069, ENSG00000248727, DEPDC1B, ENSG00000287434, SREK1, AC025442.1, ENSG00000229666,
AC093523.1, AK6, RAD17, TAF9, MARVELD2, AC008972.1, ANKRA2, UTP15, FAM169A, ENSG00000271714, ANKRD31, AGGF1, ENSG00000285000, SCAMP1, SCAMP1-AS1, AC010595.1, MEF2C-AS2, ARRDC3-AS1, NR2F1, MIR2277, GPR150, AC008592.2, GIN1, PPIP5K2, LOC101930276,
ENSG00000251026, APC, SRP19, LOC105379130, DTWD2, CEP120, SLC27A6, ENSG00000249421, CHSY3, LYRM7, ACSL6, TH2LCRR, NEUROG1, TGFBI, CDC23, PSD2, PFDN1, ANKHD1-DT, TMCO6, IK, NDUFA2, MIR3655, HARS2, HARS1, ZMAT2,
PCDHAC2, AC010223.1, PCDHGA11, PCDHGC5, RNF14, SPRY4, LINC01844, FGF1, ARHGEF37, CSF1R, TCOF1, CD74, NDST1, TNIP1, ENSG00000289970, PDGFRL2P, MFAP3, FAM114A2, GALNT10, MIR378H, CYFIP2, ENSG00000253653, LSM11, CLINT1, ENSG00000249738,
ADRA1B, CCNG1, ENSG00000254186, RARS1, ENSG00000288615, NSG2, ARL10, FAF2, AC113391.2, ENSG00000279821, ENSG00000248996, ENSG00000289390, ADAMTS2, HNRNPH1, TRIM7, AC008443.4, AL357054.4, ENSG00000271361, ENSG00000288612, SLC22A23, AL031123.5, RIOK1, CAGE1, SNRNP48, ENSG00000183674,
ENSG00000229401, SYCP2L, AL022724.2, PHACTR1, ENSG00000237786, LOC105374971, MRS2, KIAA0319, TRIM38, ENSG00000224447, H1-2, H4C3, H2BC4, H4C6, BTN3A1, GUSBP2, CD83P1, GPR89P, LOC100131289, H3C10, ZKSCAN4, PGBD1, GPX5, ENSG00000224157, HCG15,
HLA-F, ENSG00000225864, TRIM26, RPP21, DHX16, VARS2, MICB, MICB-DT, AIF1, CYP21A2, TAP1, PSMB9, PFDN6, WDR46, CUTA, TEAD3, MIR5690, LHFPL5, SLC26A8, MAPK13, SRSF3, PI16, CMTR1, ENSG00000204110, ENSG00000229559,
SAYSD1, TAF8, MRPS10, DNPH1, GTPBP2, ENSG00000231881, BEND6, COL19A1, SDHAF4, KCNQ5, ENSG00000285844, CD109, CD109-AS1, MYO6, LINC02542, IBTK, UBE3D, CYB5R4, MRAP2, GJB7, RRAGD, MANEA, MANEA-DT, CD24, SOBP,
FIG4, AK9, LINC02527, GOPC, SMPDL3A, HINT3, TRMT11, ECHDC1, KIAA0408, ENPP1, MOXD1, SLC35D3, ARFGEF3, NHSL1, ENSG00000229017, HYMAI, UTRN, SAMD5, KATNA1, PCMT1, TFB1M, ENSG00000287092, ENSG00000289830, EZR-AS1, FNDC1,
FNDC1-AS1, ACAT2, SOD2-OT1, MRPL18, TCP1, PRR18, LINC01558, AFDN, ENSG00000226445, ENSG00000288970, LOC105375118, ENSG00000225981, MAFK, PSMG3-AS1, LOC105375303, RBAK, RBAK-RBAKDN, RBAKDN, SLC29A4, LINC02983, ENSG00000273084, FSCN1, RNU6-218P, DAGLB, ZNF853,
AC073343.2, CCZ1B, NXPH1, AGMO, ENSG00000280340, POLR1F, RAPGEF5, ENSG00000105889, HYCC1, OSBPL3, ENSG00000290106, MIR148A, AC010719.1, HOXA3, ENSG00000273433, HOXA10-AS, MIR196B, WIPF3, MTURN, ENSG00000287249, ANLN, TRGV5P, INHBA, UBE2D4, AEBP1,
GCK, H2AZ2, H2AZ2-DT, SNORA9, ENSG00000289251, HUS1, C7orf57, IKZF1, ENSG00000218586, ENSG00000275875, NIPSNAP2, ZNF138, AC073210.3, ASL, RPL35P5, MTCO1P25, SBDSP1, MLXIPL, LIMK1, CASTOR2, PMS2P3, CCL26, ENSG00000289059, ENSG00000232756, GNAI1,
AC005008.2, AKAP9, CDK6-AS1, GNGT1, SGCE, PEG10, PON3, ENSG00000290101, DLX6, BRI3, TMEM130, ZNF789, ZSCAN25, GJC3, AC004522.3, AC092849.2, PCOLCE-AS1, TRIM56, SLC26A5, DNAJB9, THAP5, IMMP2L, GPR85, CAV2, CAV2-DT,
ST7-OT4, ST7-AS1, ENSG00000273596, ENSG00000277583, ENSG00000288635, CTTNBP2, KCND2, RNA5SP241, FEZF1-AS1, IQUB, POT1, ENSG00000224897, LRRC4, ENSG00000292309, FLNC, ATP6V1F, FLNC-AS1, ENSG00000230626, SMKR1, ENSG00000290805, UBN2, TRBJ2-6, AC245427.1, EPHA1-AS1, TPK1,
ZNF746, ZNF467, ZNF862, ZNF775, ENSG00000289052, PAXIP1, VIPR2, CLN8-AS1, ENSG00000289036, ENSG00000253853, LINC03021, AGPAT5, ENSG00000249898, PRAG1, CLDN23, XKR6, MTMR9, AF131216.4, ENSG00000284610, MTUS1, MTUS1-DT, PSD3, CSGALNACT1, LPL, NUDT18,
PDLIM2, TNFRSF10B-AS1, NKX3-1, CCDC25, RNU6-1276P, PBK, LOC100130612, SCARA5, HMBOX1, WRN, PURG, BRF2, RAB11FIP1, ASH2L, ADAM9, TM2D2, VDAC3, ENSG00000253330, ATP6V1H, LYPLA1, LINC01606, TRIM55, ADHFE1, ENSG00000285791, AC009879.4,
PRDM14, MSC-AS1, MSC, AC103952.1, CASC9, PKIA, AC012533.1, PAG1, FABP5, ENSG00000254027, ZFAND1, CA3, MMP16, ENSG00000253553, DECR1, C8orf88, PIP4P2, TRIQK, INTS8, TP53INP1, SDC2, KCNS2, SPAG1, NACA4P, NCALD,
AZIN1, ENSG00000253320, RIMS2, ENSG00000253477, DCSTAMP, ZFPM2, LINC01608, UTP23, DSCC1, AC068413.1, ZHX2, AC016405.2, ENSG00000272384, DERL1, AC068228.3, FAM91A1, TMEM65, NDUFB9, TATDN1, LOC101927657, PCAT2, MIR1207, AF228727.1, ENSG00000289050, AC134682.1,
ENSG00000289411, ENSG00000204791, CYC1, WDR97, DGAT1, TMEM276-ZFTRAF1, TMEM276, ENSG00000231808, DMRT3, GLIS3, ENSG00000228322, CDC37L1, CDC37L1-DT, JAK2, PLIN2, LINGO2, LOC105376020, PRSS3, UBAP1, RPP25L, AL589645.1, UNC13B, CD72, ENSG00000213866, ENSG00000250850,
ZBTB5, TOMM5, ENSG00000256966, FRMPD1, ENSG00000229273, GLIDR, LOC107984035, ENSG00000278077, ENSG00000288225, ENSG00000276412, ENSG00000184523, AL512625.2, RNA5SP284, ZNG1E, PIP5K1B, C9orf85, RORB, TLE1-DT, QNG1, GOLM1, GAS1, ENSG00000288968, CTSL, SEMA4D, AL390760.1,
AL590705.1, ENSG00000254483, SUGT1P4-STRA6LP, TMOD1, AL445531.1, NANS, GALNT12, LOC124902229, STX17, ENSG00000255145, MSANTD3, ALDOB, ENSG00000270982, ABCA1, AL359182.1, CT70, TMEM38B, RPL31P43, PALM2AKAP2, SVEP1, LPAR1, ECPAS, DNAJC25, DNAJC25-GNG10, ENSG00000259953,
ENSG00000225513, SUSD1, ZNF883, ENSG00000291094, HDHD3, TMEM268, PSMD5, AL513122.2, GGTA1, RBM18, MRRF, PPP6C, MAPKAP1, ST6GALNAC4, CIZ1, DNM1, GOLGA2, SWI5, DYNC2I2, MIGA2, ENSG00000224307, LOC105376292, ENSG00000224988, ENSG00000289933, LOC128092248,
AL157938.4, RAPGEF1, MED27, BARHL1, ADAMTS13, ENSG00000204011, OLFM1, PPP1R26, PAEPP1, ENSG00000290889, SOHLH1, DIPK1B, LCN6, ENSG00000272679, ENSG00000273066, UAP1L1, SSNA1, ANAPC2, RNF229, RNF208, ENSG00000237419, LINC00106, P2RY8, ENSG00000169084, ZBED1,
PNPLA4, CLCN4, MID1, AC079171.1, RAI2, MAP7D2, TASL, LANCL3, DYNLT3, RPGR, AL592164.2, ENSG00000289570, ENSG00000237206, AL023574.1, ENSG00000231566, UXT, UXT-AS1, AC231533.1, GATA1, TIMM17B, SLC35A2, ENSG00000289245, GAGE12B, GAGE2A, MAGED2,
FAAH2, ARHGEF9, LOC128031833, ZC3H12B, ZC4H2, MSN, STARD8, EFNB1, GJB1, CXCR3, RTL5, COX7B, PGK1, KLHL4, SYTL4, CSTF2, ENSG00000228275, GPRASP2, ARMCX5-GPRASP2, RAB9B, ENSG00000288597, DNAAF6, NUP62CL, PAK3, AMOT,
PLS3, PLS3-AS1, SLC25A43, SLC25A14, IGSF1, LOC124905218, ENSG00000223749, MOSPD1, SMIM10, AL500522.1, GPR50-AS1, GABRQ, ENSG00000232725, SRPK3, HCFC1-AS1, MIR3202-2, DNASE1L1, GDI1, TMLHE, ENSG00000217801, AL645608.8, LINC01342, MIR429, AL390719.2, SCNN1D,
MRPL20, TMEM278, ATAD3C, ENSG00000290854, HES5, AL139246.5, TPRG1L, AL513320.1, AL805961.1, AJAP1, MIR4252, AL031848.1, NOL9, ZBTB48, ENSG00000270330, SLC45A1, ENSG00000289914, AL928921.1, PIK3CD-AS1, LZIC, NMNAT1, AL357140.2, FBXO2, FBXO44, MIIP,
MIR4632, VPS13D, DHRS3, LRRC38, LOC107984918, AGMAT, ENSG00000235084, ENSG00000237301, PLEKHM2, ENSG00000224321, AL355994.3, CLCNKB, FAM131C, ARHGEF19, ENSG00000291077, NECAP2, ENSG00000186301, RNU1-2, BX284668.6, ENSG00000290122, CROCC, MFAP2, ENSG00000225387, OTUD3, LINC01757,
AL139254.3, ECE1-AS1, ENSG00000228823, NBPF3, ENSG00000283234, LINC00339, LINC01635, ENSG00000289694, EPHA8, EPHB2, HTR1D, TCEA3, PITHD1, ELOA-AS1, MIR378F, NIPAL3, RCAN3, NCMAP, ENSG00000264443, RUNX3, SYF2, AL031432.4, CNKSR1, CATSPER4, ENSG00000278572,
ZPLD2P, NUDC, TENT5B, SLC9A1, CD164L2, FGR, SNHG3, SNORA73B, ENSG00000279443, SNORA16A, ENSG00000229388, LAPTM5, PUM1, RNU6-40P, AC114489.1, ENSG00000278966, ZNF362, GJA4, PSMB2, STK40, AL353604.1, ENSG00000214141, LINC01343, MYCBP, NDUFS5,
PPIEL, NT5C1A, MYCL, CAP1, RIMS3, HIVEP3, SVBP, HYI, HYI-AS1, PTPRF, KDM4A, ENSG00000284989, ARTN, ZSWIM5, HPDL, PIK3R3, TSPAN1, P3R3URF, P3R3URF-PIK3R3, NSUN4, FAAH, TMEM275, CYP4A11, ENSG00000290081, CMPK1,
AL049637.2, OSBPL9, KTI12, AL445685.1, ENSG00000285839, GPX7, SHISAL2A, SCP2, MAGOH, MAGOH-DT, DMRTB1, NDC1, MRPL37, CYB5R5, ACOT11, PCSK9, FYB2, MYSM1, CYP2J2, LOC101926964, NFIA-AS2, L1TD1, KANK4, SGIP1, DYNLT5,
SLC35D1, IL12RB2, ENSG00000235200, LOC100133029, ENSG00000234383, CRYZ, TYW3, ST6GALNAC5, AK5, FUBP1, ENSG00000233008, DNASE2B, ENSG00000289881, MCOLN2, AC099063.1, AC092805.1, AC091614.1, HFM1, ENSG00000224093, DNTTIP2, AC092802.2, AL683887.1, FRRS1, RTCA, ENSG00000224616,
GPR88, DPH5, DPH5-DT, COL11A1, RNPC3, RNPC3-DT, ENSG00000289612, VAV3, CELSR2, PSMA5, GSTM2, EPS8L3, WNT2B, MRPL53P1, OLFML3, LOC100421116, IGSF3, TBX15, ENSG00000223804, ENSG00000290569, NBPF26, NOTCH2NLR, ENSG00000226067, ENSG00000281741, RNVU1-4,
FCGR1BP, AC244453.2, LINC02798, ENSG00000270872, LINC01145, NBPF20, GPHRA, NBPF25P, PIAS3, ANKRD35, PEX11B, GNRHR2, AC243547.2, NOTCH2NLA, BCL9, LOC128071544, ENSG00000232265, RNVU1-22, RNVU1-2, MIR6077, RNVU1-3, ENSG00000274020, ENSG00000285062, RNVU1-27, PDE4DIP,
H2BC18, SV2A, SF3B4, MRPS21, TARS2, GOLPH3L, AL590133.1, TIPE2, VPS72, RORC, THEM4, CREB3L4, RPS27, RPL34P5, MIR5698, KCNN3, MUC1, THBS3-AS1, MIR92B, GBA1, SCAMP3, KHDC4, RAB25, LOC124900449, BCAN,
NES, AL590666.1, LINC02772, FCRL5, CADM3, ENSG00000224943, ENSG00000231100, ENSG00000289484, CFAP45, MIR4259, ENSG00000287040, PEX19, NHLH1, SLAMF1, ENSG00000232879, ARHGAP30, UFC1, APOA2, TOMM40L, HSPA6, PBX1, ENSG00000234142, MPZL1, LOC101928565, FIRRM,
METTL18, PRRX1, PRRC2C, ASTN1, RALGPS2, TOR3A, TDRD5, RPL18P2, ENSG00000233537, EDEM3, PTGS2, ENSG00000273129, AL691515.1, RGS18, KCNT2, INAVA, PKP1, RNU6-501P, ENSG00000234678, ARL8A, LGR6, UBE2T, RABIF, ADIPOR1, TMEM183A,
ENSG00000224671, ZC3H11A, ZBED6, ENSG00000232917, SOX13, PLEKHA6, LINC00628, NFASC, AC096675.1, NUAK2, LEMD1-AS1, BLACAT1, AVPR1B, AVPR1B-DT, IKBKE, IL10, IL19, ENSG00000226945, CR1L, CD46P1, HSD11B1, TRAF3IP3, IRF6, ENSG00000289700, SNX25P1,
NEK2, ENSG00000233626, VASH2, PROX1, RRP15, LINC02817, AL360013.3, LOC105372937, AL359979.1, CAPN2, FBXO28, CNIH3, CNIH3-AS2, ENSG00000289962, LEFTY2, SDE2, ENSG00000289341, ENSG00000275406, ITPKB, CTSBP1, WNT9A, RNA5S17, RNA5SP18, LINC02815, ENSG00000288862,
ENSG00000229367, LOC124904542, COG2, LOC124904546, TRIM67, DISC1, NTPCR, RPS15P2, AL355472.2, LINC01348, TOMM20, ENSG00000229291, EXO1, ENSG00000288723, MAP1LC3C, PLD5, ENSG00000252011, ZNF695, ENSG00000228982, LINC02897, FGFR3P6, NLRP3, ENSG00000196242, ZNF672, AL392083.2,
AL392083.1, PITRM1, ENSG00000289994, AL513303.1, AKR1E2, LOC105376381, ENSG00000242147, ITIH5, GATA3, LOC124902542, PROSER2-AS1, CDC123, NUDT5, AL512770.1, PHYH, MIR4293, MIR1265, STAM, STAM-DT, CACNB2, ENSG00000239539, LOC124902392, PTF1A, AL356113.1, APBB1IP,
ENSG00000290843, SVIL, RN7SL241P, ENSG00000241621, LOC124906892, ENSG00000237797, ENSG00000235113, ENSG00000233387, ENSG00000287528, ENSG00000288893, LOC441666, ZNF37BP, ENSG00000259869, TMEM72, PARGP1, TIMM23, RNA5SP312, VSTM4, FAM21EP, MBL2, CISD1, ANK3, ENSG00000254271, ZNF365, ENSG00000285837,
LOC283045, RNU6-543P, STOX1, KIFBP, SUPV3L1, COL13A1, AIFM2, EIF4EBP2, UNC5B, SLC29A3, CHST3, CFAP70, SYNPO2L, RNA5SP320, BMS1P4-AGAP5, GLUD1P3, BMS1P4, ENSG00000290737, CHCHD1, ENSG00000288823, COMTD1, ENSG00000227271, ZNF503, AC010997.5, AL133481.1,
NUTM2E, ENSG00000235924, PRXL2A, CDHR1, MMRN2, LINC00863, IFIT1, IFIT5, HTR7, FGFBP3, RBP4, CYP2C18, CYP2C8, MIR3157, LOC112268065, AL355490.2, SFRP5, LOXL4, CNNM1, NKX2-3, CHUK, ENSG00000227492, CWF19L1, MRPL43, TWNK,
ENSG00000288844, LBX1-AS1, LINC03191, POLL, DPCD, LINC03046, PPRC1, GBF1, CALHM3, STN1, CFAP43, GSTO2, MIR4482, AL162742.1, SORCS3, ENSG00000288938, ENSG00000234017, ENSG00000233547, ENSG00000234393, NHLRC2, DCLRE1A, AFAP1L2, TRUB1, ATRNL1, GFRA1,
SPMIP5, HSPA12A-AS1, HSPA12A, EMX2, AL513324.1, MIR4681, RN7SKP167, AC063960.1, AC063960.2, PLEKHA1, HTRA1, ENSG00000285955, C10orf88, PSTK, LHPP, DOCK1, INSYN2A, ENSG00000289087, ENSG00000283141, FP565171.1, UTF1, MIR202HG, MIR202, SCART1, CYP2E1,
AL161645.1, NLRP6, IFITM2, ENSG00000288681, IFITM1, B4GALNT4, PKP3, ANO9, CRACR2B, BRSK2, MOB2, DUSP8, KRTAP5-AS1, IFITM10, LSP1, PRR33, ART1, ENSG00000289468, HBD, ENSG00000229988, ENSG00000290652, APBB1, HPX, ENSG00000285338, TPP1,
ZNF214, NLRP14, EIF3F, NRIP3-DT, LOC124902827, AMPD3, RNF141, IRAG1-AS1, ENSG00000289919, KC877392.1, DKK3, LINC02683, CALCB, SOX6, PLEKHA7, ENSG00000290957, TPH1, MRGPRX11P, DBX1, HTATIP2, ENSG00000285283, AL078612.1, WT1-AS, ENSG00000273677, ENSG00000278822,
TCP11L1, KIAA1549L, MIR1343, ENSG00000289526, RAG1, TRAF6, ENSG00000280331, LRRC4C, AC068205.2, AC010768.2, SYT13, CHST1, ENSG00000254871, ENSG00000289990, SPI1, AC090559.2, FNBP4, PANK3P1, SSRP1, PRG3, SERPING1, GLYAT, ENSG00000289621, ENSG00000254786, PFPLP,
OR4D7P, AP000640.1, MS4A7, MS4A14, TMEM109, TMEM109-DT, ENSG00000256196, SLC15A3, VWCE, SAXO4, ENSG00000279878, RPLP0P2, TMEM258, FEN1, MIR611, RAB3IL1, LINC02733, INTS5, ZBTB3, SNHG1, SNORD25, SNORD27, SNORD26, LGALS12, FLRT1,
AP000721.2, RPS6KA4, LINC02724, AP005273.2, MIR192, MIR194-2, PPP2R5B, SAC3D1, VPS51, MRPL49, FAU, SPDYC, MIR612, TALAM1, RELA-DT, OVOL1-AS1, SART1, B4GAT1, AP001107.5, LOC124900311, CTSF, RBM4, ENSG00000255949, AIP, CDK2AP2,
ENSG00000289343, GSTP1, NUDT8, ACY3, ALDH3B2, CPT1A, IGHMBP2, MRPL21, AP003071.4, ENSG00000287725, AP003071.1, MYEOV, LTO1, LINC02753, KRTAP5-10, AP000867.5, IL18BP, NUMA1-AS1, FOLR1-AS1, PHOX2A, CLPB, ENSG00000238048, LOC100419713, AP003717.1, P4HA3,
P4HA3-AS1, PGM2L1, AP001085.1, MIR548AL, POLD3, AP002815.1, SERPINH1, ACER3, ENSG00000255115, KCTD14, FAM181B, CCDC83, ENSG00000279742, ENSG00000254699, ENSG00000261645, ENSG00000278953, VSTM5, AP002383.2, KDM4E, SRSF8, ENSG00000270578, ENSG00000270689, WTAPP1, PDGFD, CARD16,
ZC3H12C, POU2AF3, POU2AF1, BTG4, MIR34C, MIR34B, AP002008.1, CRYAB, BCO2, LINC02762, NCAM1, DRD2, LOC101928940, AP003174.1, APOA5, APOA4, TAGLN, TMPRSS4, SCN4B, AP001267.4, IFT46, ARCN1, ENSG00000254621, AP004609.1, FOXR1,
ENSG00000254909, MCAM, LOC124900316, USP2, LOC124902771, TRIM29, TLCD5, AP001977.1, LOC124900305, GRAMD1B, ENSG00000186268, ENSG00000229386, ENSG00000290695, FYRD1, EI24, ST3GAL4, GSEC, KIRREL3-AS3, LOC101929473, LOC101929538, SENCR, ENSG00000274197, ENSG00000254842, GLB1L2, LINC02706,
SLC6A12-AS1, SLC6A12, LOC105369595, LINC00942, MIR3649, ENSG00000287698, AC005342.2, AKAP3, NDUFA9, ENSG00000255639, KCNA6-AS1, LINC02443, VAMP1, LPAR5, PIANP, CDCA3, DSTNP2, C12orf57, RNU7-1, U47924.2, EMG1, PHB2, ENSG00000290146, C1S, RBP5,
LOC100419928, CD163, ENSG00000290484, LINC00612, A2M-AS1, ENSG00000214826, LOC374443, CLEC2B, ENSG00000255734, KLRK1-AS1, MAGOHB, LOC105369668, GRIN2B, AC092110.1, PIK3C2G, ABCC9, ETNK1, ETNK1-DT, SOX5, IRAG2, AC087239.1, ENSG00000289928, BHLHE41, ENSG00000256378, TMTC1,
DDX11, DDX11-AS1, ETFBKMT, RESF1, ENSG00000255760, AC025031.4, AC008035.1, AC008083.3, LOC124900322, AC121338.1, WNT10B, LMBR1L, LINC02395, FAM186A, LARP4, AC025259.1, KRT1, KRT79, ENSG00000241146, SPRYD3, PFDN5, ENSG00000288663, PRR13, ENSG00000257379, LINC03233,
RN7SKP289, HOXC11, HOTAIR, MIR196A2, HOXC-AS2, HOXC-AS1, AC012531.1, HOXC5, HOXC4, SMUG1, COPZ1, MIR148B, ENSG00000258086, NCKAP1L, AC079310.1, TESPA1, ITGA7, BLOC1S1, ENSG00000258311, RDH5, RPS26, AC034102.3, PA2G4, AC034102.7, RNF41,
SLC39A5, ANKRD52, COQ10A, ENSG00000144785, CNPY2, TIMELESS, INHBC, DCTN2, PIP4K2C, DTX3, SLC26A10P, TSFM, AC025165.5, LINC03235, GIHCG, MIRLET7I, LINC01465, PPM1H, AC026124.2, MSRB3, IRAK3, SAXO6, CPM, ENSG00000257336, CCT2,
MIR3913-1, MIR3913-2, PTPRR, TRHDE, ENSG00000236333, GLIPR1L2, ENSG00000257497, CSRP2, AC124784.1, SYT1, ACSS3, RASSF9, RLIG1, ENSG00000139323, POC1B-GALNT4, LINC02404, LINC02391, LINC02412, CRADD, VEZT, FGD6, USP44, ELK3, AC063947.1, NUP37,
PARPBP, AC026108.2, ENSG00000257193, PWP1, WSCD2, FICD, LINC01498, AC008119.1, MVK, MMAB, GIT2, ENSG00000286220, ENSG00000290863, ENSG00000279925, CUX2, RPL6, OAS1, OAS3, OAS2, DTX1, SLC8B1, SDSL, LHX5, TBX5, MAP1LC3B2,
AC125603.3, VSIG10, CCDC60, RPLP0, RNU4-2, SIRT4, AC003982.1, CABP1-DT, ACADS, C12orf43, ENSG00000256742, AC084018.1, HPD, PSMD9, ENSG00000256950, AC069503.4, BCL7A, LINC02985, ENSG00000289831, AC068790.3, ENSG00000178882, LINC00939, LINC02826, ENSG00000249345, TMEM132D-AS1,
FZD10, FZD10-AS1, ENSG00000279650, AC140118.1, AC131009.2, ULK1, AC137590.2, AC138466.1, LINC02361, GALNT9, ENSG00000255916, MIR6763, PSPC1, CRYL1, EEF1AKMT1, MTMR6, ENSG00000218198, RPL21, ENSG00000234772, ENSG00000275294, FLT3, ENSG00000261485, FLT1, ENSG00000279393, LINC00365,
LINC00426, ALOX5AP, ENSG00000289617, KL, NBEA, DCLK1, SOHLH2, TRPC4, ENSG00000287477, LHFPL6, ENSG00000215483, ENOX1, AL162713.2, CCDC122, LACC1, ENSG00000289852, TSC22D1-AS1, NUFIP1, GPALPP1, SNORA31B, COG3, RNU2-6P, AL359880.1, MED4, ITM2B,
LINC00462, MLNR, MIR4703, TMEM272, ENSG00000285444, VPS36, ENSG00000232380, POU4F1, MIR4500HG, ENSG00000289878, TGDS, ENSG00000289887, DNAJC3, DNAJC3-DT, RN7SKP9, NALCN, FGF14-IT1, FGF14-AS2, TEX30, LINC00460, AL138689.2, ARGLU1, ENSG00000272274, NALF1, AL162497.1,
LINC03082, COL4A2-AS1, ENSG00000289010, ARHGEF7-AS2, SOX1-OT, ENSG00000229520, AL356752.1, KARS1P2, F10-AS1, CCNB1IP1, PIP4P1, PNP, ENSG00000259060, ANG, RNASE4, ENSG00000259171, ENSG00000136315, TRAJ57, TRAJ56, TRAJ47, ENSG00000259003, ENSG00000259054, ABHD4, AC243965.2, MRPL52,
RBM23, ENSG00000237054, PRMT5, PRMT5-DT, ENSG00000288931, ENSG00000270433, PABPN1, EFS, JPH4, CARMIL3, IRF9, TINF2, ENSG00000289979, NYNRIN, CTSG, ENSG00000257126, PRKD1, ENSG00000287142, AL133372.2, AL352984.1, ENSG00000253563, PAX9, ENSG00000289903, PNN, ENSG00000286099,
MDGA2, GNG2, PSMC6, AL365295.2, BMP4, CNIH1, AL158801.3, ATG14, OTX2, ENSG00000258592, NAA30, PCNX4, PCNX4-DT, SIX6, AL049874.3, MNAT1, CDC50B, SNAPC1, HSPA2, HSPA2-AS1, AL359232.1, TMEM229B, RDH12, LOC646548, ENSG00000259033,
TTC9, TTC9-DT, ENSG00000259115, DPF3, PAPLN, PTGR2, ENSG00000258653, AC005520.5, FCF1, AREL1, RPS6KL1, ENSG00000289844, IFT43, AF111169.2, POMT2, GSTZ1, ISM2, ADCK1, ENSG00000289442, FLRT2-AS1, KCNK10, SPATA7, TDP1, CCDC88C-DT, ENSG00000258446,
SLC24A4, COX8C, SERPINA11, AL132990.1, GLRX5, SNHG10, SCARNA13, TCL1B, BCL11B, ENSG00000271198, RN7SL523P, SLC25A47, ENSG00000258666, DLK1, AL355836.2, TRMT61A, ENSG00000260285, RNU7-160P, ENSG00000270591, ASPG, PLD4, AL928654.2, ENSG00000257341, IGHD3-9, ENSG00000288730,
IGHVIII-47-1, IGHV3-72, CHEK2P2, GOLGA6L2, SNRPN, GABRB3, ENSG00000271616, ENSG00000291258, APBA2, LINC03034, GREM1, GREM1-AS1, ENSG00000288726, AQR, ZNF770, CDIN1, TSLIG3B, ENSG00000175779, ENSG00000259269, EIF2AK4, SRP14, SRP14-DT, TYRO3, LOC105370791, TMEM87A,
GANC, SNAP23, ENSG00000260282, CDAN1, ENSG00000246283, MFAP1, FRMD5, B2M, PATL2, SORD2P, RNU1-78P, AC051619.7, GATM, AC025580.3, ENSG00000259354, SLC30A4, ENSG00000179362, FBN1, FBN1-DT, MIR4713HG, LOC101928499, WDR72, CCPG1, PIERCE2, SLTM,
GTF2A2, AC009654.1, TPM1, ENSG00000259498, CA12, PCLAF, ENSG00000259316, TRIP4, IGDCC4, TIPIN, ZWILCH, RPL4, LINC01169, CALML4, EWSAT1, RPLP1, LRRC49, LARP6, ADPGK, HCN4, MPI, FAM219B, ENSG00000246877, AC027243.1, SCAPER,
LOC105370906, LINGO1, ENSG00000261303, LOC646938, BCL2A1, ENSG00000270919, MIR5572, LOC128071545, ENSG00000279834, IL16, GOLGA6L9, WHAMM, C15orf40, ENSG00000260608, ENSG00000288850, TM6SF1, AC024270.5, ADAMTSL3, UBE2Q2P7, AC136698.1, ENSG00000290688, ZSCAN2, AC012291.2, MIR7706, ENSG00000259375,
ENSG00000259560, RLBP1, ENSG00000279708, MIR9-3HG, KIF7, AP3S2, ZNF710-AS1, U7, TTLL13, ENSG00000261147, ZNF774, LINC01585, ENSG00000289017, NR2F2-AS1, MIR1469, HSP90B2P, ADAMTS17, ENSG00000259430, ENSG00000259755, PCSK6, LOC124903567, UBE2Q2P13, WASIR2, ENSG00000226942, HBZ

Transcription factor: EGR1 (early growth response 1)
